Organism: Schizosaccharomyces pombe
Source: PomBase single-locus phenotype annotations

Genes whose perturbation gives this phenotype (6):
- pmo25 (mo25 family protein Pmo25): pmo25-35 (amino_acid_mutation, Not assayed or wild type, microscopy) PMID:16096637
- mor2 (morphogenesis protein Mor2): mor2-786 (nucleotide_mutation, Not assayed or wild type, microscopy) PMID:16096637; mor2-786 (nucleotide_mutation, Not assayed or wild type, microscopy) PMID:12234926
- ase1 (antiparallel microtubule cross-linking factor Ase1): ase1delta (deletion, microscopy) PMID:15647375
- peg1 (CLASP family microtubule-associated protein): cls1-36 (unknown, Not assayed or wild type, microscopy) PMID:18061564
- nda3 (beta-1 tubulin): nda3-TB101 (amino_acid_mutation, Not assayed or wild type, microscopy) PMID:33925026
- nak1 (PAK-like kinase Nak1): nak1-125 (amino_acid_mutation, Not assayed or wild type, microscopy) PMID:16096637

Further genes annotated to more specific terms (2):
- dis1 (TOG/XMAP215 microtubule plus end tracking polymerase Dis1)
- mto1 (gamma tubulin complex linker Mto1)

Phenotype: normal interphase microtubule nucleation
A microtubule cytoskeleton organization phenotype observed in the vegetative growth phase of the life cycle in which nucleation of microtubules is normal (i.e. indistinguishable from wild type) during interphase of the mitotic cell cycle. Normally, microtubules are nucleated from interphase microtubule organizing centers (iMTOCs) and from the cytoplasmic face of the spindle pole body (SPB).
Identifier: FYPO:0003326
Synonyms: normal interphase cytoplasmic microtubule nucleation; normal microtubule nucleation during interphase during vegetative growth; normal microtubule nucleation during mitotic interphase
Parent terms: is a normal cellular process during vegetative growth
Child terms with annotated genes: normal interphase microtubule nucleation from spindle pole body (2)
